GO term: retinoid metabolic process
Species: Macaca mulatta
Database: Gene Ontology annotations
Description: The chemical reactions and pathways involving retinoids, any member of a class of isoprenoids that contain or are derived from four prenyl groups linked head-to-tail. Retinoids include retinol and retinal and structurally similar natural derivatives or synthetic compounds, but need not have vitamin A activity.
Identifier: GO:0001523
Synonyms: retinoid metabolism
Parent terms: is a diterpenoid metabolic process
Child terms with annotated genes: vitamin A metabolic process (2); retinol metabolic process (40); retinoic acid metabolic process (17); retinal metabolic process (16)
Aspect: biological process
Evidence codes: IBA biological aspect of ancestor; IEA electronic annotation

Genes annotated directly (2):
- DHRS3 (dehydrogenase/reductase 3): involved in, IBA
- RDH5 (retinol dehydrogenase 5): involved in, IBA; IEA

Genes annotated directly: involved in, IEA (21):
- RARRES2 (retinoic acid receptor responder 2)
- LOC106996453 (aldo-keto reductase family 1 member B10)
- AKR1B1 (aldo-keto reductase family 1 member B)
- DGAT1 (diacylglycerol O-acyltransferase 1)
- TTR (transthyretin)
- LDLR (low density lipoprotein receptor)
- RDH11 (retinol dehydrogenase 11)
- RETSAT (retinol saturase)
- RBP4 (retinol binding protein 4)
- ADH1B (alcohol dehydrogenase 1B (class I), beta polypeptide)
- BCO1 (beta-carotene oxygenase 1)
- LRP2 (LDL receptor related protein 2)
- RPE65 (retinoid isomerohydrolase RPE65)
- RGR (retinal G protein coupled receptor)
- RBP2 (retinol binding protein 2)
- CLPS (colipase)
- PNLIP (pancreatic lipase)
- LRAT (lecithin retinol acyltransferase)
- ADH4 (alcohol dehydrogenase 4 (class II), pi polypeptide)
- LRP1 (LDL receptor related protein 1)
- LPL (lipoprotein lipase)

Further genes annotated to more specific terms (47):
ABCA4, ADH1A2, ADH6, AKR1C1, ALDH1A1, ALDH1A2, ALDH1A3, AWAT2, BCO2, CEL, CES2, CYP1A1, CYP1A2, CYP1B1, CYP1D1, CYP26A1, CYP26B1, CYP26C1, CYP2S1, CYP2W1, CYP3A4, CYP3A43, DGAT2, DHRS4, DHRS4L1,
DHRS7, DHRS9, HSD17B6, LIPE, LOC100424103, LOC699486, LOC711440, LOC713150, LOC713738, LOC722798, PLB1, PNPLA2, PNPLA4, RBP1, RDH10, RDH12, RDH13, RDH14, RDH16, RDH8, SDR16C5, SDR9C7
